Organism: Homo sapiens
Source: Gene Ontology annotations
Aspect: biological process
Evidence codes: IDA direct assay

Genes annotated directly (2):
- TMPRSS2 (transmembrane serine protease 2): involved in, IDA PMID:32142651
- ACE2 (angiotensin converting enzyme 2): involved in, IDA PMID:36228039; IDA PMID:36735681; IDA PMID:36757924

GO term: entry receptor-mediated virion attachment to host cell
The process by which a virion attaches to a host cell by binding to a receptor on the host cell surface that mediates/triggers viral entry by endocytosis/pinocytosis or by inducing fusion/penetration.
Identifier: GO:0098670
Synonyms: viral attachment to host entry receptor
Parent terms: is a receptor-mediated virion attachment to host cell
